# N-(1,3-Thiazol-2-yl)benzamide

Organism: Homo sapiens
Source: DSigDB
Evidence: PubChem bioassay activity

Targets (1):
- FGF22 (fibroblast growth factor 22)
